Transcription factor: JUNB (JunB proto-oncogene, AP-1 transcription factor subunit)
Species: Homo sapiens
Database: ChEA3 tissue library, liver
Content: genes co-expressed with the factor in samples of this tissue

Co-expressed genes (300):
IER2, PPP1R15A, NFKBIA, JUN, IER5, ZFP36, TAGAP, DUSP2, DUSP1, ARHGAP45, CCDC88B, NR4A2, ACAP1, JUND, FGD3, PSTPIP1, PIK3CD, DNAJB1, CCL3, NFKBIZ, FOS, FGR, ARHGAP9, LINGO3, CARMIL2,
RGS1, SIPA1, PLEKHO2, ALOX5AP, CORO7, AOAH, TNFAIP3, PIK3R5, MOB3A, CD69, GPR15, TRBJ1-3, CSRNP1, RASAL3, FTH1P22, TMC8, CD3E, PTGER4, MATK, H3-3B, GRK2, SH2D3C, CTD-2320J21.1, TOMM20P2, TRBJ1-1,
GZMK, SRSF7, RP11-452K12.6, ADGRE5, KLRB1, EOMES, TRBJ1-4, LAT2, TRBJ1-2, FOSB, TCIRG1, RGS2, RP11-1094M14.7, SASH3, CD160, IFNL1, SLC4A10, BTBD6P1, BTG2, LSP1, HSPA6, LCP2, MYO1F, CTC-550B14.10, XCL1,
ZFP36L2, NLRC3, RP4-738P11.4, ARHGEF1, CCL3L3, TRBJ1-6, SIGLEC7, SLA, IGHV1OR15-1, RP11-294C11.4, STK17A, CARD17P, TRGV9, TRGJP2, CXCR6, TNF, STK10, TRBVA, LCK, TRBJ2-3, TRDJ1, GMIP, GZMOP, ARID5A, PYHIN1,
KLF6, LY9, PARVG, RP11-23J18.1, MYBL1, RPL29P29, TRBJ2-4, HSPA1B, LAX1, MYLIP, TRBC1, GPR68, GFI1, PITPNC1, FASLG, DEF6, SPRY2, RASSF5, IFNG, COLQ, TRDJ4, IL16, RP11-167N4.4, PTPN22, GPR171,
GIMAP1-GIMAP5, XCL2, FCMR, ICAM3, TRAJ49, IRF8, TRGJP1, ZC3H12A, AGTRAP, IL23R, PIM2, HNRNPA1P70, TRAJ48, PTGDR, TMIGD2, GIMAP6, DENND2D, TRBJ2-2P, IKZF3, IL2RB, PTPRC, CYTIP, RASSF1, RNF166, KRT73,
TRAJ44, BTG1, KLRC1, TRBJ1-5, RHOH, CCL4, PNRC1, CYTH4, ID2, S1PR4, KLRF1, SAMD3, TBC1D10C, RPL38P4, ADAM8, PRKCH, IL18R1, CD244, ARHGAP30, RAC2, RP11-848P1.7, GRK6, CXCR4, SIGLEC17P, GPR132,
SH2D1A, PVRIG, TSC22D3, KLRK1, PTPRCAP, LPXN, RP4-742C19.12, CD96, SLAMF6, TRPM2, RCSD1, RPL21P38, KRTAP16-1, CCL4L2, MAP3K8, STK17B, TIGIT, RP11-1252D15.1, KLRC3, ELL, THEMIS2, BET1P1, PARP8, AC004824.1, AC004824.2,
RP11-95M15.2, SYTL3, IL27RA, PWWP2AP1, TOX, CORO1A, IRF1, CYRIB, SYK, TYROBP, HSPA7, TRDJ2, RP11-548K12.5, RASGRP1, RUNX2, TRBJ2-7, TRGV10, SLAMF7, IL12RB2, CMC1, SEPTIN1, HMGB3P32, FYN, NR4A1, CEBPD,
TRBVB, NSMCE3, FMNL1, OTUD1, PMAIP1, ITGAM, CD83, FBXL14, CEBPB, KLRC2, TRGV7, CD2, DDX5, RP11-277P12.6, UBASH3A, TRGC2, PREX1, OSM, TMEM247, TRBJ2-5, STAT4, TRAJ47, VAV1, FSD1, BCORP1,
RGS19, PLK3, GIMAP1, TRAJ43, WAS, TRGV8, KLF2, CTD-3073N11.5, RP11-705C15.2, TMSB10P1, SH2D1B, ADGRG3, ABI3, YPEL1, APOBEC3G, TAMALIN, TRGJP, INPP5D, RCBTB2, TNFRSF1B, ITGB2, SOCS1, RIN3, CD7, TRAF3IP3,
NCR2, CDK5R1, DOK2, TRDC, HCLS1, INPP4A, ADRB2, IFITM1, ARHGAP4, PTGER2, EGR4, RASA2, MAP4K1, RP11-282M24.1, IPCEF1, NCR1, CD300A, NCF1B, TERF2IP, TRAJ46, NCR3, KLRD1, AC013264.1, EGR1, PTK2B
